microRNA set: TAX1BP3
Species: Homo sapiens
Database: miEAA, NPInter mature

microRNAs (45):
hsa-miR-1184 hsa-miR-1197 hsa-miR-1226-3p hsa-miR-1269a hsa-miR-1288-3p hsa-miR-140-3p hsa-miR-18a-3p hsa-miR-1911-3p hsa-miR-2114-3p hsa-miR-2115-3p hsa-miR-218-1-3p hsa-miR-2861 hsa-miR-3143 hsa-miR-3177-3p hsa-miR-3180-3p hsa-miR-324-3p hsa-miR-338-3p hsa-miR-33b-3p hsa-miR-4253 hsa-miR-4257 hsa-miR-4283 hsa-miR-4292 hsa-miR-4325 hsa-miR-492 hsa-miR-515-3p
hsa-miR-519e-3p hsa-miR-543 hsa-miR-548a-5p hsa-miR-548c-3p hsa-miR-548d-3p hsa-miR-548i hsa-miR-548j-5p hsa-miR-548n hsa-miR-548w hsa-miR-548x-3p hsa-miR-559 hsa-miR-577 hsa-miR-591 hsa-miR-615-3p hsa-miR-647 hsa-miR-766-3p hsa-miR-769-3p hsa-miR-874-3p hsa-miR-9-3p hsa-miR-96-3p
